primary coenzyme Q10 deficiency 9
Rattus norvegicus, Rat Genome Database disease ontology annotations

A coenzyme Q10 deficiency disease characterized by onset in the first decade of life of cerebellar ataxia associated with cerebellar atrophy that has material basis in mutation homozygous or compound heterozygous in the COQ5 gene on chromosome 12q24.31.

Identifier: DOID:0112138
Synonyms: COQ10D9
Parent terms: is a coenzyme Q10 deficiency disease; is a autosomal recessive disease
Evidence codes: ISO sequence orthology

Genes annotated directly (1):
- Coq5 (coenzyme Q5, methyltransferase): ISO from OMIM; ISO from ClinVar PMID:21937992
